Organism: Mus musculus
Source: miEAA, miRWalk GO mature

microRNAs (14):
mmu-let-7b-5p, mmu-miR-136-5p, mmu-miR-17-5p, mmu-miR-190a-5p, mmu-miR-19b-3p, mmu-miR-223-3p, mmu-miR-24-3p, mmu-miR-26a-5p, mmu-miR-30e-5p, mmu-miR-324-3p, mmu-miR-340-5p, mmu-miR-425-5p, mmu-miR-451a, mmu-miR-9-5p

microRNA set: GO0044306 neuron projection terminus
